Organism: Homo sapiens
Source: Human Protein Atlas (part 2 of 2)

Genes, continued:
- KIF14 (kinesin family member 14): (tissue enhanced, 6.2 nTPM)
- MSL2 (MSL complex subunit 2): (tissue enhanced, 58.7 nTPM)
- AOAH: (tissue enhanced, 40.9 nTPM)
- CENPK: (tissue enhanced, 23.5 nTPM)
- RABGEF1: (tissue enhanced, 72.6 nTPM)
- KCNH2: (tissue enhanced, 39.0 nTPM)
- H2AC13 (H2A clustered histone 13): (tissue enhanced, 4.9 nTPM)
- SLFN13: (tissue enhanced, 24.2 nTPM)
- MMP9 (matrix metallopeptidase 9): (group enriched, 355.6 nTPM)
- RRM2: (tissue enhanced, 41.5 nTPM)
- BST1: (group enriched, 131.9 nTPM)
- PLEK: (tissue enriched, 571.1 nTPM)
- DIAPH3: (tissue enhanced, 6.7 nTPM)
- RNASE2: (tissue enriched, 1614.8 nTPM)
- RGS18: (tissue enhanced, 12.5 nTPM)
- KIF2C: (group enriched, 31.1 nTPM)
- VPREB1: (tissue enriched, 28.1 nTPM)
- MLNR (motilin receptor): (tissue enhanced, 1.2 nTPM)
- CEACAM8: (tissue enriched, 204.8 nTPM)
- TARP: (group enriched, 40.2 nTPM)
- LCP1: (tissue enhanced, 669.6 nTPM)
- WDR76: (tissue enhanced, 18.0 nTPM)
- DPPA4: (tissue enhanced, 4.5 nTPM)
- H1-10: (tissue enhanced, 948.8 nTPM)
- CCNB1: (tissue enhanced, 49.9 nTPM)
- IL17RA: (tissue enhanced, 33.1 nTPM)
- MCM10: (tissue enhanced, 8.7 nTPM)
- LYZ (lysozyme): (tissue enhanced, 9984.7 nTPM)
- ENSG00000285827: (tissue enhanced, 6.8 nTPM)
- P2RY8: (group enriched, 29.4 nTPM)
- KIF11: (tissue enhanced, 18.2 nTPM)
- GTSE1: (tissue enhanced, 10.5 nTPM)
- NLRP3: (tissue enriched, 51.5 nTPM)
- BAZ1A: (tissue enhanced, 70.4 nTPM)
- MTF1: (tissue enhanced, 19.4 nTPM)
- STK17B: (group enriched, 355.5 nTPM)
- XRCC2: (tissue enhanced, 5.5 nTPM)
- BIN2: (tissue enhanced, 95.7 nTPM)
- KLRF1: (tissue enhanced, 12.0 nTPM)
- TLE3: (tissue enhanced, 61.6 nTPM)
- HAUS2: (tissue enhanced, 34.4 nTPM)
- ING3: (tissue enriched, 76.0 nTPM)
- STK10: (tissue enhanced, 72.3 nTPM)
- ATAD2: (tissue enhanced, 25.0 nTPM)
- MKI67 (marker of proliferation Ki-67): (group enriched, 43.7 nTPM)
- FFAR2: (tissue enhanced, 19.1 nTPM)
- GCNT7: (tissue enriched, 4.1 nTPM)
- CAMP: (tissue enriched, 2752.0 nTPM)
- ZNF492: (tissue enhanced, 2.4 nTPM)
- SPTY2D1: (tissue enhanced, 32.3 nTPM)
- DUSP2: (tissue enhanced, 122.1 nTPM)
- CCL7: (tissue enriched, 24.4 nTPM)
- MAP2K3 (mitogen-activated protein kinase kinase 3): (tissue enhanced, 200.3 nTPM)
- TRDJ1: (tissue enhanced, 51.5 nTPM)
- SYNE3: (tissue enhanced, 12.3 nTPM)
- DEFA4: (tissue enriched, 2547.5 nTPM)
- CBX4: (tissue enriched, 123.0 nTPM)
- SLC22A4: (tissue enhanced, 19.5 nTPM)
- PLBD1: (tissue enhanced, 270.1 nTPM)
- CD300E: (tissue enhanced, 45.3 nTPM)
- S100P: (group enriched, 1330.4 nTPM)
- TYMS: (tissue enhanced, 83.5 nTPM)
- PLAC8: (tissue enhanced, 345.6 nTPM)
- PTPN7: (group enriched, 64.9 nTPM)
- IRF4: (tissue enhanced, 38.6 nTPM)
- UBE2S: (tissue enhanced, 109.2 nTPM)
- TRBJ2-4: (tissue enhanced, 8.6 nTPM)
- GNA15: (tissue enhanced, 71.2 nTPM)
- INO80D: (tissue enhanced, 17.0 nTPM)
- RUMY4: (tissue enhanced, 3.7 nTPM)
- CCNE1: (tissue enhanced, 33.7 nTPM)
- RAB44: (tissue enriched, 55.6 nTPM)
- E2F7: (tissue enhanced, 4.7 nTPM)
- CDKN2D: (group enriched, 267.8 nTPM)
- RASGRP2 (RAS guanyl releasing protein 2): (tissue enhanced, 139.0 nTPM)
- SPTB: (tissue enhanced, 59.0 nTPM)
- RGCC (regulator of cell cycle): (tissue enhanced, 391.7 nTPM)
- H3C15: (tissue enhanced, 2.2 nTPM)
- C5AR1: (tissue enhanced, 118.4 nTPM)
- H4C1: (tissue enhanced, 1.6 nTPM)
- HSH2D: (tissue enhanced, 44.4 nTPM)
- ARHGAP11A: (tissue enhanced, 22.5 nTPM)
- NIBAN3: (group enriched, 14.5 nTPM)
- CNGB3: (tissue enhanced, 3.9 nTPM)
- CYBB: (tissue enhanced, 150.2 nTPM)
- LY6G6F: (tissue enhanced, 3.6 nTPM)
- RNF103-CHMP3 (RNF103-CHMP3 readthrough): (tissue enhanced, 3.9 nTPM)
- CEACAM6 (CEA cell adhesion molecule 6): (tissue enhanced, 171.4 nTPM)
- RACGAP1 (Rac GTPase activating protein 1): (tissue enhanced, 36.7 nTPM)
- IGHD3-3: (tissue enhanced, 4.0 nTPM)
- CDCA4: (tissue enhanced, 52.6 nTPM)
- PIK3CD: (tissue enhanced, 44.2 nTPM)
- PELI1: (tissue enriched, 215.9 nTPM)
- PRSS57: (tissue enriched, 155.9 nTPM)
- MTFR2 (mitochondrial fission regulator 2): (tissue enhanced, 15.4 nTPM)
- APOBEC3A: (tissue enhanced, 88.5 nTPM)
- CENPL: (tissue enhanced, 8.9 nTPM)
- CD247: (group enriched, 38.0 nTPM)
- BPI: (tissue enriched, 1420.3 nTPM)
- CD7 (CD7 molecule): (tissue enhanced, 26.9 nTPM)
- ZXDC: (tissue enhanced, 37.2 nTPM)
- LMNB1: (tissue enhanced, 32.1 nTPM)
- CA1: (group enriched, 1694.4 nTPM)
- H2BC17: (tissue enhanced, 2.3 nTPM)
- TMPPE: (tissue enhanced, 5.2 nTPM)
- SH2B3: (tissue enhanced, 57.3 nTPM)
- H4C2: (tissue enhanced, 2.2 nTPM)
- CLSPN: (tissue enhanced, 10.6 nTPM)
- GRK6: (tissue enhanced, 126.6 nTPM)
- PRMT2IP: (tissue enhanced, 58.4 nTPM)
- TNFRSF10C (TNF receptor superfamily member 10c): (tissue enhanced, 19.8 nTPM)
- ANKRD18A (ankyrin repeat domain 18A): (tissue enhanced, 17.6 nTPM)
- CTSG: (tissue enriched, 5049.0 nTPM)
- NAA16: (tissue enhanced, 22.1 nTPM)
- CSRNP1: (tissue enhanced, 182.4 nTPM)
- EMB: (tissue enhanced, 161.1 nTPM)
- TBX21: (group enriched, 10.5 nTPM)
- H2AC20: (tissue enriched, 23.9 nTPM)
- PTTG1: (tissue enhanced, 150.9 nTPM)
- CENPF: (group enriched, 19.8 nTPM)
- SRGN: (tissue enriched, 7641.5 nTPM)
- NCR3: (tissue enhanced, 3.8 nTPM)
- FCRL6: (tissue enhanced, 7.4 nTPM)
- UTS2: (tissue enhanced, 2.7 nTPM)
- RETN (resistin): (tissue enriched, 233.2 nTPM)
- CGAS: (tissue enhanced, 13.2 nTPM)
- FUT7: (tissue enhanced, 3.7 nTPM)
- ENSG00000289690: (tissue enhanced, 2.0 nTPM)
- DDX3Y: (tissue enhanced, 90.4 nTPM)
- UHRF1: (group enriched, 25.5 nTPM)
- KLRC3: (group enriched, 1.8 nTPM)
- KIF23: (tissue enhanced, 20.4 nTPM)
- MMP8: (tissue enriched, 473.9 nTPM)
- MIER1: (tissue enhanced, 92.4 nTPM)
- ZNF367: (tissue enhanced, 24.6 nTPM)
- ARRB2: (tissue enhanced, 249.0 nTPM)
- CRLF2: (tissue enhanced, 1.7 nTPM)
- GYPB: (tissue enriched, 59.4 nTPM)
- KCNQ5: (group enriched, 4.0 nTPM)
- H3C11: (tissue enhanced, 1.2 nTPM)
- MED12L: (tissue enhanced, 3.6 nTPM)
- QTGAL (queuosine-tRNA galactosyltransferase): (tissue enhanced, 5.8 nTPM)
- H1-4: (tissue enriched, 49.4 nTPM)
- CYP4F3: (group enriched, 75.8 nTPM)
- ADGRE3: (tissue enhanced, 3.0 nTPM)
- SLFN14 (schlafen family member 14): (tissue enriched, 3.9 nTPM)
- CHAF1A: (tissue enhanced, 29.6 nTPM)
- KIF18A: (group enriched, 7.8 nTPM)
- NUFIP2: (tissue enhanced, 75.4 nTPM)
- LOC127898562: (group enriched, 9.7 nTPM)
- RFX8: (tissue enhanced, 3.5 nTPM)
- OSM: (tissue enriched, 111.7 nTPM)
- TMEM170A: (tissue enhanced, 34.1 nTPM)
- NLRC4 (NLR family CARD domain containing 4): (tissue enhanced, 8.5 nTPM)
- YRDC: (tissue enhanced, 47.2 nTPM)
- C11orf21: (group enriched, 47.6 nTPM)
- TREML2: (tissue enhanced, 13.7 nTPM)
- BUB1B: (tissue enhanced, 16.8 nTPM)
- PRR11: (tissue enhanced, 17.0 nTPM)
- ASPM: (group enriched, 9.5 nTPM)
- KLHL28: (tissue enhanced, 25.5 nTPM)
- IRAK2: (tissue enhanced, 21.9 nTPM)
- LY9: (tissue enhanced, 10.9 nTPM)
- RBL1: (tissue enhanced, 13.7 nTPM)
- ENSG00000285304: (tissue enhanced, 8.3 nTPM)
- SLC2A3: (tissue enhanced, 404.4 nTPM)
- ICAM3: (tissue enhanced, 167.4 nTPM)
- RASAL3 (RAS protein activator like 3): (group enriched, 22.2 nTPM)
- POLE: (tissue enhanced, 20.8 nTPM)
- TLR2: (tissue enhanced, 66.0 nTPM)
- OR10Z1: (tissue enriched, 7.1 nTPM)
- CCNB2: (group enriched, 70.4 nTPM)
- EVI2B: (tissue enhanced, 178.5 nTPM)
- DLGAP5: (group enriched, 28.0 nTPM)
- PARVG: (tissue enhanced, 46.9 nTPM)
- PGLYRP1: (tissue enriched, 594.9 nTPM)
- CDA (cytidine deaminase): (tissue enhanced, 182.8 nTPM)
- CXCL8: (tissue enriched, 2989.3 nTPM)
- BTG1: (tissue enhanced, 88.7 nTPM)
- PF4: (group enriched, 28.0 nTPM)
- BCL2L15: (tissue enhanced, 12.5 nTPM)
- H3C13: (tissue enhanced, 3.3 nTPM)
- VRK1: (tissue enhanced, 48.2 nTPM)
- PEAK3: (tissue enhanced, 2.2 nTPM)
- MNDA: (group enriched, 276.9 nTPM)
- YOD1: (tissue enhanced, 55.3 nTPM)
- FGFBP2: (tissue enhanced, 51.4 nTPM)
- RHAG: (tissue enriched, 112.6 nTPM)
- RRP12: (group enriched, 85.9 nTPM)
- MTMR3: (tissue enhanced, 77.1 nTPM)
- SIGLEC5: (group enriched, 27.6 nTPM)
- KIF21B: (tissue enhanced, 32.3 nTPM)
- TMCC2: (tissue enhanced, 83.1 nTPM)
- ZWINT: (tissue enhanced, 39.2 nTPM)
- RGS19: (tissue enhanced, 54.1 nTPM)
- SPINK9: (tissue enhanced, 2.3 nTPM)
- DENND3: (tissue enhanced, 100.5 nTPM)
- LIG1: (tissue enhanced, 29.1 nTPM)
- APOBR: (group enriched, 32.7 nTPM)
- S1PR4 (sphingosine-1-phosphate receptor 4): (tissue enhanced, 18.5 nTPM)
- OTUD1: (tissue enhanced, 57.0 nTPM)
- NOCT: (tissue enhanced, 34.3 nTPM)
- RAD54L (RAD54 like): (tissue enhanced, 8.2 nTPM)
- RFLNB: (tissue enhanced, 73.5 nTPM)
- NCAPG2: (tissue enhanced, 23.0 nTPM)
- TPX2: (tissue enhanced, 45.3 nTPM)
- H1-0: (tissue enhanced, 667.8 nTPM)
- ADGRG3: (group enriched, 139.0 nTPM)
- CDCA7L: (tissue enhanced, 48.8 nTPM)
- STAM: (tissue enhanced, 50.1 nTPM)
- PIWIL4: (tissue enhanced, 22.9 nTPM)
- LTF: (group enriched, 4021.0 nTPM)
- NIN (ninein): (tissue enhanced, 38.9 nTPM)
- TLR1: (tissue enhanced, 32.4 nTPM)
- H1-5: (group enriched, 7.3 nTPM)
- JMJD6: (tissue enhanced, 115.0 nTPM)
- KIFC1: (tissue enhanced, 37.4 nTPM)
- RNF182: (tissue enhanced, 8.0 nTPM)
- OSCAR: (group enriched, 12.6 nTPM)
- TRGC1: (group enriched, 18.2 nTPM)
- TMC8: (group enriched, 69.9 nTPM)
- IFIH1: (tissue enhanced, 34.6 nTPM)
- SMIM35: (tissue enhanced, 1.2 nTPM)
- SEC14L3 (SEC14 like lipid binding 3): (tissue enhanced, 3.6 nTPM)
- RBBP6: (tissue enhanced, 135.4 nTPM)
- TFDP1: (tissue enhanced, 154.7 nTPM)
- STIL: (tissue enhanced, 8.4 nTPM)
- PARPBP: (tissue enhanced, 8.8 nTPM)
- H2AC12: (tissue enriched, 8.3 nTPM)
- CD300LF (CD300 molecule like family member f): (group enriched, 25.5 nTPM)
- TRGJP: (tissue enriched, 25.6 nTPM)
- TONSL: (tissue enhanced, 8.0 nTPM)
- SLC2A5: (tissue enhanced, 91.5 nTPM)
- REL: (tissue enhanced, 35.3 nTPM)
- SASH3: (group enriched, 102.1 nTPM)
- PARP15: (group enriched, 21.4 nTPM)
- CLEC4E: (tissue enhanced, 71.5 nTPM)
- ADAM8: (tissue enhanced, 64.8 nTPM)
- STX11: (tissue enriched, 141.4 nTPM)
- CCL3: (tissue enhanced, 72.7 nTPM)
- CD244: (tissue enhanced, 9.4 nTPM)
- DYSF (dysferlin): (tissue enhanced, 49.3 nTPM)
- CKAP2: (tissue enhanced, 63.9 nTPM)
- ADORA2A: (tissue enhanced, 38.3 nTPM)
- RAP1GAP2: (tissue enhanced, 26.2 nTPM)
- LYL1: (tissue enhanced, 33.8 nTPM)
- TBC1D10C: (group enriched, 38.1 nTPM)
- NOD2: (tissue enhanced, 10.0 nTPM)
- PIM2: (tissue enhanced, 96.5 nTPM)
- PREX1: (tissue enhanced, 49.6 nTPM)
- TCL1B: (tissue enhanced, 1.1 nTPM)
- ELANE: (tissue enriched, 3672.0 nTPM)
- ZNF394: (tissue enriched, 91.4 nTPM)
- SPINK8: (group enriched, 7.9 nTPM)
- HAUS3 (HAUS augmin like complex subunit 3): (tissue enhanced, 25.4 nTPM)
- KDM5A: (tissue enhanced, 42.9 nTPM)
- USP38: (tissue enhanced, 16.1 nTPM)
- IGHD2-2: (group enriched, 3.1 nTPM)
- HCLS1 (hematopoietic cell-specific Lyn substrate 1): (tissue enhanced, 145.0 nTPM)
- MCM2: (tissue enhanced, 63.9 nTPM)
- EREG: (tissue enriched, 121.5 nTPM)
- LILRA5: (tissue enhanced, 40.5 nTPM)
- MCM7: (tissue enhanced, 170.6 nTPM)
- TRGJ1: (group enriched, 16.3 nTPM)
- CENPM: (tissue enhanced, 27.4 nTPM)
- CENPI: (tissue enhanced, 5.2 nTPM)
- UBALD2 (UBA like domain containing 2): (tissue enhanced, 215.4 nTPM)
- ARHGDIB: (group enriched, 1491.2 nTPM)
- VNN2: (tissue enhanced, 29.8 nTPM)
- CYBA: (tissue enhanced, 777.5 nTPM)
- TNFAIP3: (tissue enhanced, 393.5 nTPM)
- RUMY2: (tissue enhanced, 5.8 nTPM)
- SAMSN1: (tissue enhanced, 182.2 nTPM)
- LCOR: (tissue enhanced, 24.1 nTPM)
- IL40: (tissue enriched, 8.2 nTPM)
- WHAMM (WASP homolog associated with actin, golgi membranes and microtubules): (tissue enhanced, 29.4 nTPM)
- SP100: (tissue enhanced, 177.8 nTPM)
- DEPDC1: (tissue enhanced, 4.7 nTPM)
- OASL (2'-5'-oligoadenylate synthetase like): (tissue enhanced, 33.7 nTPM)
- C19orf38: (tissue enriched, 92.6 nTPM)
- NUSAP1: (group enriched, 83.5 nTPM)
- KIF4A: (tissue enhanced, 10.6 nTPM)
- RASGEF1A: (tissue enhanced, 13.8 nTPM)
- FAM178B: (group enriched, 17.8 nTPM)
- CSF2RB: (tissue enhanced, 51.4 nTPM)
- DOK3: (group enriched, 88.4 nTPM)
- CENPU: (tissue enhanced, 59.0 nTPM)
- PPP1R15A: (tissue enhanced, 529.2 nTPM)
- CENPN: (tissue enhanced, 35.4 nTPM)
- C12orf71: (tissue enhanced, 1.3 nTPM)
- TASL (TLR adaptor interacting with endolysosomal SLC15A4): (tissue enhanced, 18.4 nTPM)
- ITGB2: (tissue enhanced, 343.1 nTPM)
- E2F8: (tissue enhanced, 13.4 nTPM)
- KNTC1: (tissue enhanced, 39.7 nTPM)
- IPCEF1: (group enriched, 15.8 nTPM)
- PGD: (group enriched, 377.9 nTPM)
- RUNX3 (RUNX family transcription factor 3): (tissue enhanced, 66.3 nTPM)
- RNF24: (tissue enhanced, 48.9 nTPM)
- PRAM1: (tissue enriched, 91.5 nTPM)
- PROK2: (tissue enhanced, 60.9 nTPM)
- ENSG00000284956: (tissue enhanced, 1.2 nTPM)
- PRG3: (tissue enriched, 45.8 nTPM)
- CLEC5A: (tissue enriched, 39.0 nTPM)
- PDZD8 (PDZ domain containing 8): (tissue enhanced, 68.9 nTPM)
- CD101: (tissue enhanced, 4.4 nTPM)
- MEFV: (tissue enhanced, 5.1 nTPM)
- STK26: (tissue enhanced, 66.1 nTPM)
- RBM38: (tissue enhanced, 251.7 nTPM)
- H3-3B: (tissue enhanced, 3984.2 nTPM)
- ZGRF1: (tissue enhanced, 7.5 nTPM)
- FCAR: (tissue enhanced, 24.7 nTPM)
- HMGA2: (tissue enhanced, 4.6 nTPM)
- ORC1: (tissue enhanced, 27.4 nTPM)
- MTPAP: (tissue enhanced, 34.6 nTPM)
- RBM7 (RNA binding motif protein 7): (tissue enhanced, 37.5 nTPM)
- CYRIB (CYFIP related Rac1 interactor B): (tissue enhanced, 187.0 nTPM)
- UGCG (UDP-glucose ceramide glucosyltransferase): (tissue enhanced, 106.7 nTPM)
- APAF1 (apoptotic peptidase activating factor 1): (tissue enhanced, 30.3 nTPM)
- PTK2B: (tissue enhanced, 100.4 nTPM)
- PKMYT1: (tissue enhanced, 26.1 nTPM)
- CLEC11A (C-type lectin domain containing 11A): (tissue enhanced, 109.3 nTPM)
- TUBB1 (tubulin beta 1 class VI): (tissue enhanced, 8.0 nTPM)
- FBXO7: (tissue enhanced, 263.7 nTPM)
- CKAP2L: (tissue enhanced, 12.4 nTPM)
- ARHGAP9: (tissue enhanced, 113.0 nTPM)
- FOXN2 (forkhead box N2): (tissue enhanced, 50.8 nTPM)
- IFITM10: (tissue enhanced, 1.4 nTPM)
- GFI1 (growth factor independent 1 transcriptional repressor): (group enriched, 75.8 nTPM)
- SPNS3: (tissue enriched, 29.4 nTPM)
- CR1L (complement C3b/C4b receptor 1 like): (tissue enriched, 1.4 nTPM)
- PLEKHF2: (tissue enhanced, 96.7 nTPM)
- CELF2: (tissue enhanced, 73.5 nTPM)
- DEPDC1B: (tissue enhanced, 10.5 nTPM)
- KLRB1: (tissue enhanced, 44.6 nTPM)
- TRBJ2-2P: (tissue enhanced, 16.4 nTPM)
- GPSM3: (group enriched, 151.7 nTPM)
- S100A8: (tissue enhanced, 33387.3 nTPM)
- CDCA5: (group enriched, 50.4 nTPM)
- SLC22A16: (group enriched, 19.3 nTPM)
- THEMIS2: (tissue enhanced, 203.3 nTPM)
- FCRL1: (group enriched, 7.6 nTPM)
- PCLAF: (group enriched, 121.3 nTPM)
- HHEX: (tissue enhanced, 80.0 nTPM)
- H2BC14: (tissue enhanced, 3.3 nTPM)
- PPM1A: (tissue enhanced, 134.9 nTPM)
- FBXO33: (tissue enhanced, 50.5 nTPM)
- FUT4 (fucosyltransferase 4): (tissue enriched, 96.5 nTPM)
- NCAPG: (tissue enhanced, 13.1 nTPM)
- HCAR3: (tissue enhanced, 25.8 nTPM)
- IRAK3: (tissue enhanced, 73.8 nTPM)
- TRIB1: (tissue enhanced, 345.5 nTPM)
- KEL (Kell metallo-endopeptidase (Kell blood group)): (group enriched, 53.1 nTPM)
- CCNYL1B: (group enriched, 1.1 nTPM)
- H3C1: (group enriched, 7.4 nTPM)
- CDT1: (tissue enriched, 36.1 nTPM)
- TMEM170B: (tissue enhanced, 23.8 nTPM)
- RSRC2: (tissue enhanced, 61.7 nTPM)
- RIOK3: (tissue enhanced, 164.5 nTPM)
- BRIP1 (BRCA1 interacting DNA helicase 1): (tissue enhanced, 2.6 nTPM)
- CNTF: (tissue enhanced, 6.5 nTPM)
- PCNA: (tissue enhanced, 361.5 nTPM)
- OTULINL: (tissue enhanced, 28.7 nTPM)
- LST1 (leukocyte specific transcript 1): (tissue enhanced, 94.4 nTPM)
- SERTAD2: (tissue enhanced, 80.9 nTPM)
- ANXA3: (tissue enhanced, 319.2 nTPM)
- FEM1C: (tissue enhanced, 59.6 nTPM)
- ENSG00000266953: (group enriched, 1.0 nTPM)
- PTPN6: (tissue enhanced, 124.6 nTPM)
- YPEL5: (tissue enriched, 413.6 nTPM)
- MCM4: (tissue enhanced, 52.0 nTPM)
- ICAM4: (group enriched, 12.6 nTPM)
- MIS18BP1: (tissue enhanced, 38.5 nTPM)
- HASPIN: (tissue enhanced, 5.7 nTPM)
- IRS2: (tissue enhanced, 48.4 nTPM)
- E2F2: (group enriched, 23.7 nTPM)
- LAT2: (tissue enhanced, 57.8 nTPM)
- TARM1: (tissue enriched, 6.6 nTPM)
- LILRB2: (group enriched, 33.1 nTPM)
- CYTIP: (tissue enhanced, 99.7 nTPM)
- FAM151B (family with sequence similarity 151 member B): (tissue enhanced, 4.4 nTPM)
- GPR65: (tissue enhanced, 11.9 nTPM)
- CYTH4: (tissue enhanced, 55.0 nTPM)
- PIK3CG: (group enriched, 41.2 nTPM)
- CENPH (centromere protein H): (tissue enhanced, 31.8 nTPM)
- TRIM59: (tissue enhanced, 16.3 nTPM)
- S100Z: (tissue enhanced, 2.2 nTPM)
- NUP210: (tissue enhanced, 36.8 nTPM)
- H2AC21: (tissue enriched, 3.2 nTPM)
- IRF1: (tissue enhanced, 134.1 nTPM)
- TKT: (tissue enhanced, 630.1 nTPM)
- OTULIN (OTU deubiquitinase with linear linkage specificity): (tissue enhanced, 24.1 nTPM)
- ACAP1: (tissue enhanced, 38.8 nTPM)
- STK4: (tissue enhanced, 46.4 nTPM)
- GATA1: (tissue enriched, 55.7 nTPM)
- CD160 (CD160 molecule): (group enriched, 4.8 nTPM)
- ARHGAP4: (tissue enhanced, 106.5 nTPM)
- JARID2: (tissue enhanced, 54.5 nTPM)
- SLA2: (tissue enhanced, 11.7 nTPM)
- PLK1: (tissue enhanced, 30.2 nTPM)
- MCEMP1: (group enriched, 77.3 nTPM)
- PARP8: (tissue enhanced, 81.6 nTPM)
- C1orf162: (tissue enhanced, 108.7 nTPM)
- CFP: (group enriched, 79.3 nTPM)
- PTAFR: (tissue enhanced, 38.8 nTPM)
- EHD1: (tissue enhanced, 143.0 nTPM)
- CKS2: (tissue enhanced, 167.0 nTPM)
- SOD2: (tissue enhanced, 1021.8 nTPM)
- BTK: (tissue enhanced, 24.2 nTPM)
- OR6N2: (tissue enriched, 1.0 nTPM)
- DENND1C: (tissue enhanced, 20.0 nTPM)
- IGHD3-16: (group enriched, 3.7 nTPM)
- FANCD2: (tissue enhanced, 12.8 nTPM)
- TNFSF8 (TNF superfamily member 8): (tissue enhanced, 17.6 nTPM)
- RAC2: (group enriched, 389.1 nTPM)
- ARL4C: (tissue enhanced, 61.3 nTPM)
- ITGAX: (tissue enhanced, 45.4 nTPM)
- PRC1 (protein regulator of cytokinesis 1): (tissue enhanced, 84.5 nTPM)
- CD300C (CD300c molecule): (tissue enhanced, 9.2 nTPM)
- IKZF1 (IKAROS family zinc finger 1): (group enriched, 160.4 nTPM)
- RHOG: (tissue enhanced, 257.8 nTPM)
- GPCPD1 (glycerophosphocholine phosphodiesterase 1): (tissue enhanced, 71.3 nTPM)
- MXD3: (tissue enhanced, 38.8 nTPM)
- CLEC7A: (group enriched, 79.1 nTPM)
- S100A9: (group enriched, 30401.1 nTPM)
- LCN2: (tissue enhanced, 2617.2 nTPM)
- SGO1: (tissue enhanced, 8.2 nTPM)
- BCL6-AS1: (group enriched, 6.6 nTPM)
- MACIR: (tissue enhanced, 29.6 nTPM)
- ATAD5: (tissue enhanced, 11.6 nTPM)
- GZMB: (group enriched, 62.9 nTPM)
- ARHGAP45: (group enriched, 64.4 nTPM)
- RBM15: (tissue enhanced, 42.3 nTPM)
- TRGJ2: (group enriched, 16.3 nTPM)
- TRBJ2-2: (tissue enhanced, 18.5 nTPM)
- B3GNT5: (tissue enhanced, 72.3 nTPM)
- CDCA8: (tissue enhanced, 31.6 nTPM)
- KLRK1: (tissue enhanced, 20.8 nTPM)
- CCL3L3: (tissue enhanced, 10.5 nTPM)
- ENSG00000269711: (group enriched, 20.8 nTPM)
- MAP3K8: (tissue enriched, 313.3 nTPM)
- ADNP2: (tissue enhanced, 39.0 nTPM)
- ATP8B3: (group enriched, 5.5 nTPM)
- NUF2: (group enriched, 26.8 nTPM)
- FMNL1 (formin like 1): (tissue enhanced, 255.3 nTPM)
- GZMM: (tissue enhanced, 20.4 nTPM)
- CARD9: (tissue enhanced, 6.8 nTPM)
- BID: (tissue enhanced, 97.6 nTPM)
- ZC3HAV1: (tissue enhanced, 81.0 nTPM)
- HMBS: (tissue enriched, 160.0 nTPM)
- MMS22L: (tissue enhanced, 6.7 nTPM)
- HROB: (tissue enhanced, 8.8 nTPM)
- TREM1: (tissue enhanced, 90.7 nTPM)
- PP2D1: (group enriched, 1.8 nTPM)

Gene class: Elevated expression in bone marrow (tissue)
